# cellular response to bisphenol A

Organism: Rattus norvegicus
Source: Gene Ontology annotations
Aspect: biological process
Evidence codes: IEP expression pattern; ISO sequence orthology

Any process that results in a change in state or activity of a cell (in terms of movement, secretion, enzyme production, gene expression, etc.) as a result of a bisphenol A stimulus.

Genes annotated directly (4):
- Chek2 (checkpoint kinase 2): involved in, IEP PMID:25344109
- Dnmt1 (DNA methyltransferase 1): acts upstream of or within, ISO
- Dnmt3a (DNA methyltransferase 3 alpha): acts upstream of or within, ISO
- Slc1a1 (solute carrier family 1 member 1): acts upstream of or within, ISO

Identifier: GO:1903926
Parent terms: is a cellular response to oxygen-containing compound; is a response to bisphenol A
